Transcription factor: ZNF558 (zinc finger protein 558)
Species: Homo sapiens
Database: ChEA3 tissue library, circulatory
Content: genes co-expressed with the factor in samples of this tissue

Co-expressed genes (300):
BMPR1A, LNPK, CDC14B, PRKG1, DTWD1, BEND6, ZNF655, HSPA12A, BLTP3B, PDGFRA, FRS2, YAP1, CCDC91, MAP9, MDFIC, KCTD18, IL1RAP, ZNF25, SLC22A15, DOCK11, ZNF528, KREMEN1, IFT80, SLC2A13, CLDN12,
DYRK2, NCOA2, NR3C1, GPR135, SPRED1, KDM4C, COL6A3, ZBTB41, EPS8, CLIP4, TTPAL, NF1, SOCS5, MALT1, BICC1, GNE, UMAD1, CNST, GK5, IGIP, STAMBPL1, ZNF470, OSBPL8, CCDC8, TLN2,
VCAN, DZIP3, UGGT2, AKT2, DDR2, SLC2A5, ZNF549, WDFY2, MAML2, HIVEP2, TRPC1, VGLL3, ZNF605, ZNF197, HYCC1, ABCA1, DLG3, URI1, EGFR, THAP6, PRRX1, WDR41, TPTEP1, RNASEL, SOWAHC,
BCLAF3, VWA8, PLEKHA2, COL3A1, MAN1A1, LGR4, GFPT1, CYBRD1, SCFD1, ZDHHC17, TCTN1, B4GALT4, RMDN1, LPAR1, OSMR, TEAD1, SS18, MR1, VSTM4, GLIS3, PRICKLE2, FBXO25, IRS1, UGCG, THBS2,
FER, LMBRD2, ADD3, DYNC2H1, PCBP3, MXI1, ZNF134, TUBE1, CLMP, FAT1, MAP4K3, MYSM1, ZNF548, FAM231D, SH3YL1, ENAH, SLCO3A1, TENT5A, FAS, NKIRAS1, PTPN3, ZNF441, PDK1, APPL2, EHBP1,
NOTCH2NLA, ZNF44, NHS, BTAF1, TRIM2, SPAG9, ATP13A3, STXBP5, TRIM23, PPM1A, MBOAT2, TTLL7, PRKCI, AP4E1, MAPDA, TTC3P1, TRPS1, MINDY2, RELCH, IL1R1, ZHX3, RAB11FIP2, ZNF621, RPGRIP1L, RSPH3,
SNX13, RUFY3, ABAT, HDHD2, SNX30, PSD3, DSE, METTL6, MTX3, SLC11A2, MTURN, AOPEP, MON2, RHBDD1, PHLPP2, ZNF160, HDAC9, RP11-43F13.1, UST, MLH3, AMMECR1, LAMA2, CPED1, C1GALT1, TMEM67,
PCNX4, ALDH3B1, HEPH, BEST1, RASAL2, SLC25A46, ABCA8, BOC, DOK6, PTP4A2, MKLN1, SLC39A6, SLC39A14, SYNE1, HLCS, MICU3, CDK14, BAG2, MRAS, UGP2, SEMA3C, FGGY, SGPP1, GRAMD2B, PTPRS,
GSE1, SERINC1, UBXN2B, PYGO1, ZNF736, STK3, ZNF717, NEK1, DOCK5, NT5C2, ALG9, AHI1, COL1A2, ZNF841, ZNF615, GTPBP10, ZNF788P, TRAK2, ZNF667, FBN1, TTC39B, FAM8A1, ASAH1, KCNT2, ARHGEF40,
SPIDR, PHTF2, FBXL4, EHHADH, RGS17, SPEF2, MYO1B, PRKAB2, LHFPL6, FOXO3, NEK7, ZHX1, OSBPL1A, CEBPD, TMEM167B, RUNX1, PTGR2, PLA2G12A, DENND1B, ZNF439, NOTCH2, RHOQ, MYLK, CYP4V2, SOD2,
SHC4, AZI2, PID1, FAM47E-STBD1, FBXO9, LONP2, GABPB2, PTCD2, PXK, CAMK2D, SSPN, PDZRN3, BCAS4, SDC2, ETFDH, TXNDC15, ARHGAP42, DTWD2, NIBAN1, TNS1, ZNF844, TBC1D23, TRIM4, RAB23, ZNF780A,
FKTN, ALDH1L2, PURA, WHAMMP3, TRPM7, BIVM, LRRC58, LMO7, LRP1, TTC14, MEIS3, HLA-L, USP45, DMXL1, PTPN13, RAD50, PDGFRB, DEPTOR, TRIQK, AHR, PRDM5, SMIM14, ASPH, BRAF, GSTM2
